GO term: neural precursor cell proliferation
Species: Mus musculus
Database: Gene Ontology annotations
Description: The multiplication or reproduction of neural precursor cells, resulting in the expansion of a cell population. A neural precursor cell is either a nervous system stem cell or a nervous system progenitor cell.
Identifier: GO:0061351
Parent terms: is a cell population proliferation
Child terms with annotated genes: neuroblast proliferation (34); cell proliferation in hindbrain (8); cell proliferation in forebrain (40); cell proliferation in midbrain (5); oligodendrocyte progenitor proliferation (2)
Aspect: biological process
Evidence codes: IDA direct assay; IEA electronic annotation; IEP expression pattern; IMP mutant phenotype; ISO sequence orthology

Genes annotated directly (34):
- Nfia (nuclear factor I/A): acts upstream of or within, IMP PMID:31128945
- Hdac3 (histone deacetylase 3): acts upstream of or within, IDA PMID:25556659
- Rarb (retinoic acid receptor, beta): involved in, ISO
- Ndufs2 (NADH:ubiquinone oxidoreductase core subunit S2): involved in, IMP PMID:31297047
- Dbn1 (drebrin 1): involved in, IEP PMID:20882566
- Paupar (Pax6 upstream antisense RNA): acts upstream of or within, IMP PMID:24488179
- Shank3 (SH3 and multiple ankyrin repeat domains 3): involved in, IMP (occurs in hippocampus) PMID:27785461
- Nfib (nuclear factor I/B): acts upstream of or within, IMP PMID:31128945
- Pcnt (pericentrin (kendrin)): acts upstream of or within, IMP PMID:20096683
- Trnp1 (TMF1-regulated nuclear protein 1): involved in, IMP PMID:23622239
- Heatr1 (HEAT repeat containing 1): involved in, IEA; ISO
- Dbx2 (developing brain homeobox 2): acts upstream of or within, IDA PMID:37605090
- Nfix (nuclear factor I/X): acts upstream of or within, IMP PMID:31128945
- Trim3 (tripartite motif-containing 3): involved in, IEA; ISO
- Zfp503 (zinc finger protein 503): involved in, IMP PMID:20735826
- Rpgrip1 (retinitis pigmentosa GTPase regulator interacting protein 1): acts upstream of or within, IMP PMID:18297065
- Wdr47 (WD repeat domain 47): acts upstream of or within, IMP PMID:29078390
- Kif3a (kinesin family member 3A): acts upstream of or within, IMP (occurs in dentate gyrus) PMID:18297065
- Ephb1 (Eph receptor B1): involved in, IMP PMID:18057206
- Tarbp2 (TARBP2, RISC loading complex RNA binding subunit): acts upstream of or within, IDA PMID:28174252
- Ift20 (intraflagellar transport 20): acts upstream of or within, IMP (occurs in hippocampus) PMID:21734285
- Grn (granulin): involved in, ISO
- Melk (maternal embryonic leucine zipper kinase): involved in, IDA PMID:16061694
- Lnx2 (ligand of numb-protein X 2): acts upstream of or within, IMP PMID:25279559
- Orc3 (origin recognition complex, subunit 3): acts upstream of or within, IMP (occurs in cerebral cortex) PMID:21185282; IMP (occurs in cerebral cortex) PMID:23349620
- Bbs1 (Bardet-Biedl syndrome 1): acts upstream of or within, IMP PMID:23160237
- Cxcr4 (C-X-C motif chemokine receptor 4): involved in, IEP PMID:20882566
- Pax6 (paired box 6): involved in, ISO
- Ckap2l (cytoskeleton associated protein 2-like): acts upstream of or within, IDA PMID:24260314
- Cntnap4 (contactin associated protein-like 4): acts upstream of or within, IMP PMID:25279559 | involved in, IEA
- Ift88 (intraflagellar transport 88): acts upstream of or within, IMP (occurs in dentate gyrus) PMID:18297065
- Bloc1s2 (biogenesis of lysosomal organelles complex-1, subunit 2): involved in, IMP PMID:27719760
- Cntnap2 (contactin associated protein-like 2): involved in, IMP (occurs in hippocampus) PMID:27785461; IEA
- Ankrd11 (ankyrin repeat domain 11): acts upstream of or within, IMP PMID:25556659

Shown not to apply (1):
- Kctd13 (potassium channel tetramerisation domain containing 13): involved in, IMP PMID:29088697

Further genes annotated to more specific terms (74):
- Dixdc1 (DIX domain containing 1)
- Arhgef2 (Rho/Rac guanine nucleotide exchange factor 2)
- Hhex (hematopoietically expressed homeobox)
- Wnt2 (WNT family member 2)
- Kif1a (kinesin family member 1A)
- Tacc3 (transforming, acidic coiled-coil containing protein 3)
- Atf5 (activating transcription factor 5)
- Wnt3a (WNT family member 3A)
- Rab10 (RAB10, member RAS oncogene family)
- Shh (sonic hedgehog signaling molecule)
- Hook3 (hook microtubule tethering protein 3)
- Ngf (nerve growth factor)
- Fgf8 (fibroblast growth factor 8)
- Adgrg1 (adhesion G protein-coupled receptor G1)
- Lef1 (lymphoid enhancer binding factor 1)
- Gh (growth hormone)
- Id4 (inhibitor of DNA binding 4)
- Dock7 (dedicator of cytokinesis 7)
- Pafah1b1 (platelet-activating factor acetylhydrolase, isoform 1b, subunit 1)
- Akna (AT-hook transcription factor)
- Plxnb2 (plexin B2)
- Fgfr2 (fibroblast growth factor receptor 2)
- Zzef1 (zinc finger, ZZ-type with EF hand domain 1)
- Dct (dopachrome tautomerase)
- Rere (arginine glutamic acid dipeptide (RE) repeats)
- Fgfr1 (fibroblast growth factor receptor 1)
- Racgap1 (Rac GTPase-activating protein 1)
- Hmga2 (high mobility group AT-hook 2)
- Igf2bp1 (insulin-like growth factor 2 mRNA binding protein 1)
- Zeb2 (zinc finger E-box binding homeobox 2)
- Wnt1 (WNT family member 1)
- Numb (NUMB endocytic adaptor protein)
- Gbx2 (gastrulation brain homeobox 2)
- Numbl (numb-like)
- Gabrb3 (GABRB3, gamma-aminobutyric acid type A receptor subunit beta 3)
- Fgf13 (fibroblast growth factor 13)
- Lhx5 (LIM homeobox protein 5)
- Wnt7b (WNT family member 7B)
- Neurod4 (neurogenic differentiation 4)
- Ascl1 (achaete-scute family bHLH transcription factor 1)
- Aspm (abnormal spindle microtubule assembly)
- Emx2 (empty spiracles homeobox 2)
- Dagla (diacylglycerol lipase, alpha)
- Tacc1 (transforming, acidic coiled-coil containing protein 1)
- Frs2 (fibroblast growth factor receptor substrate 2)
- Acsl6 (acyl-CoA synthetase long-chain family member 6)
- Fzd6 (frizzled class receptor 6)
- Pou3f3 (POU domain, class 3, transcription factor 3)
- Kcna1 (potassium voltage-gated channel, shaker-related subfamily, member 1)
- Disc1 (disrupted in schizophrenia 1)
- Mios (meiosis regulator for oocyte development)
- Zfp423 (zinc finger protein 423)
- Ncor2 (nuclear receptor co-repressor 2)
- Tacc2 (transforming, acidic coiled-coil containing protein 2)
- Kif14 (kinesin family member 14)
- Fzd3 (frizzled class receptor 3)
- Tead3 (TEA domain family member 3)
- C5ar1 (complement component 5a receptor 1)
- Pou3f2 (POU domain, class 3, transcription factor 2)
- Psmg1 (proteasome (prosome, macropain) assembly chaperone 1)
- Eml1 (echinoderm microtubule associated protein like 1)
- Sox5 (SRY (sex determining region Y)-box 5)
- Fzd9 (frizzled class receptor 9)
- Fabp7 (fatty acid binding protein 7, brain)
- Pcm1 (pericentriolar material 1)
- Rora (RAR-related orphan receptor alpha)
- Six3 (sine oculis-related homeobox 3)
- Daglb (diacylglycerol lipase, beta)
- Hhip (Hedgehog-interacting protein)
- Cep120 (centrosomal protein 120)
- Nde1 (nudE neurodevelopment protein 1)
- Gli3 (GLI-Kruppel family member GLI3)
- Wnt7a (WNT family member 7A)
- Arx (aristaless related homeobox)
